# Mismatch repair (MMR) directed by MSH2:MSH3 (MutSbeta)

Organism: Homo sapiens
Source: miEAA, miRPathDB Reactome mature

microRNAs (3):
- hsa-miR-145-5p
- hsa-miR-31-5p
- hsa-miR-615-3p
